NANOG (Nanog homeobox)
Homo sapiens, ChEA3 tissue library, prostate

Content: genes co-expressed with the factor in samples of this tissue

Co-expressed genes (300):
CA5A, ZNF383, C5AR2, ZNF713, ZNF101, MEFV, RP11-286N22.8, TSLIG3C, ZC3H12D, TRIM73, TMEM266, TSPAN10, SAG, ZBTB8B, LRRC74B, SLC4A8, PTGES3L, SLC24A4, GABPB2, MORN3, USHBP1, ZNF554, RPS6KA5, CACNA1A, CHST6,
ZNF382, HCAR1, TRIM72, RP11-111M22.2, IDO2, C2orf81, CSF2RA, TMEM105, FAM227A, LRRC57, ZBTB8A, NIBAN3, RP11-229P13.2, HINFP, SCN3B, RP11-307A17.2, P2RX5-TAX1BP3, DRC8, CATSPERG, FCAR, ZNF774, SPN, ALG14, SLC35E3, ZNF665,
KIF6, IKZF3, AC156455.2, CFAP221, ATP1A4, LRMDA, CACNG8, CTCFL, PPP5D1P, AP4S1, SLC7A14, MYO15A, OPA3, CFAP97D1, ZNF793, C4orf36, ZNF347, WDR31, RP5-1000K24.2, ZNF556, CCR4, CRX, CTC-281F24.3, IL12RB1, ABRAXAS1,
TMEM213, CHST12, ZNF8, FRRS1L, TCF23, KIR3DX1, TAF8, ZNF611, WHAMMP2, ANKS4B, AGO3, PGBD4, RP11-74M13.4, CCDC30, ZNF850, OLA1P3, LRRC2, LIN28A, RNF125, KLHL6, ZSCAN5A, ZNF506, ZNF283, ZBTB25, GYG2P1,
NPFFR1, TIPE1, CRPPA, RAD51D, TCEANC2, ZNF225, NLRP12, ZNF527, DAPK2, BCAS4, MTO1, FAM221A, ZNF208, ZNF674, ZNF891, TRMT9B, TMEM236, PLA2G4C, PCDHB1, SSTR2, MCF2L2, ZNF70, RP11-58E21.1, PCDHA4, C5AR1,
KLHL33, NUGGC, MRPS17P1, HYKK, WHAMMP3, SLC14A2, SCIMP, SPP2, CYB5R5, ATP6V0A2, RP11-586D19.1, CHRNA7, ATCAY, TLCD2, DNAAF1, C3orf62, SLC1A6, RILPL1, SLC60A2, GLIPR1L2, CD226, ASPA, DNAL1, P2RX7, ABCC9,
ZFP14, PAAF1, ZNF619, ORAI2, SLFN12L, ITK, RP11-10O17.1, TMEM116, ARL10, GNRHR2, SCAND2P, ALG11, CROCCP3, DISP2, RBM22P2, ZNF843, XKR4, DZANK1, SYNE3, FOXL2NB, TTC7B, NPAP1, KIAA2012, SLC28A2, ACBD7,
CDKL1, ZNF788P, DHODH, PDE4C, NOS1, CORIN, LAIR1, ADGRD2, SLC27A5, HERC2P8, ZNF431, C12orf76, RP11-153M7.3, GEMIN6, RP11-308D16.2, CRYBB2P1, AC073065.3, HERC2P5, ABCA9, ODF2L, ZNF660, TOGARAM2, AP3B2, CEP112, ZNF200,
RP11-551L14.4, ZFP42, HELB, GIPR, DLEU1, ZNF169, NMNAT1, GTF2IP7, ADGRE2, ZNF19, GOLGA8R, SHE, LA16C-431H6.6, LILRA2, SNX29P2, TAC4, PDE6A, LRRD1, NKAP, GALR1, ZNF670-ZNF695, ZNF445, EYS, EFCAB6, GPR155,
ZNF546, DCDC1, TCAF2, COL28A1, UBXN2A, AL023806.1, FBXO24, ZNF396, RDH16, POLN, CTD-2245F17.3, STRC, MYT1L, SANBR, RP11-454F8.2, CCL22, ZDHHC15, KCNJ5, PKD1L2, ZNF26, LY6G5B, ZNF426, ACOT11, GSG1, C15orf40,
GALNT16, SFI1, ZNF829, CNR2, RILPL2, IBA57, AC110926.4, GPALPP1, ZNF333, FBXL20, CDKL5, C2orf92, SNX29, PEX26, TMEM192, SIGLEC10, MORC4, OPRD1, HIF3A, DMAC2L, LCTL, GPLD1, DPY19L2P2, KLRD1, NTRK3,
ZNF785, ESR2, CTD-2554C21.2, RP11-526A4.1, OR7D2, P2RX4, METTL22, SLC52A1, THAP6, RABGAP1L, TESPA1, PCDHGA8, GTF2IRD2, AP1M1, WTIP, TMEM106A, C4BPB, NLRC3, TEX9, MGAT4C, ZNF470, TMEM78, SLC25A45, PRDM7, DRAXIN
